Organism: Mus musculus
Source: Gene Ontology annotations
Aspect: biological process
Evidence codes: IBA biological aspect of ancestor; IEA electronic annotation

Genes annotated directly (2):
- Rbks (ribokinase): involved in, IEA
- Rpia (ribose 5-phosphate isomerase A): involved in, IBA

Further genes annotated to more specific terms (1):
Nudt5

GO term: D-ribose metabolic process
The chemical reactions and pathways involving D-ribose (ribo-pentose). As beta-D-ribofuranose, D-ribose forms the glycose group of all ribonucleosides, ribonucleotides and ribonucleic acids, and also of ribose phosphates, various glycosides, some coenzymes and some forms of vitamin B12.
Identifier: GO:0006014
Synonyms: D-ribose metabolism
Parent terms: is a pentose metabolic process
Child terms with annotated genes: D-ribose catabolic process (2)
